# TG(20:4(8Z,11Z,14Z,17Z)/18:1(9Z)/20:4(8Z,11Z,14Z,17Z))

Organism: Homo sapiens
Source: Harmonizome dataset HMDB Metabolites of Enzymes
Set type: metabolite
Association: protein-metabolite associations by manual literature curation
Measurement: association by literature curation

Genes (34):
APOA1 APOA4 APOA5 APOB APOC3 APOE CD36 CEL CES1 CETP CPT1A CPT1B CPT2 DGAT1 DGAT2 LIPA LIPC LIPE LIPF LIPG LPL MGLL MOGAT1 MOGAT2 MOGAT3
MTTP P4HB PLB1 PNLIP PNLIPRP1 PNLIPRP2 PNPLA3 PNPLA4 SLC27A1

Link: http://www.hmdb.ca/metabolites/HMDB55586
